Organism: Homo sapiens
Source: Probes & Drugs

Targets (4):
- AMPC: biochemical pActivity 5.45
- KDM4E (lysine demethylase 4E): biochemical pActivity 4.4
- TGR: biochemical pActivity 4.35
- TSHR (thyroid stimulating hormone receptor): biochemical pActivity 4.6

Compound: WAY-345339
